# P03120

Organism: Homo sapiens
Source: Harmonizome dataset Virus MINT Protein-Viral Protein Interactions
Set type: viral protein
Association: protein-viral protein associations from curated protein interaction studies
Measurement: association by literature curation

viral protein derived from Human papillomavirus type 16 (Virus MINT)

Genes (11):
TBP POMP GTF2B SMN1 TP53 CEBPB CEBPA KAT2B TOPBP1 BRD4 CITED1
